# 2-Nitroanisole

Organism: Homo sapiens
Source: DSigDB
Evidence: ChEMBL activity

Targets (1):
- ALDH1A1 (aldehyde dehydrogenase 1 family member A1): Potency 25118.9 nM
